Organism: Homo sapiens
Source: Harmonizome
Sets of proteins targeted by drugs by data aggregation

DIFLOMOTECAN: ABCG2, TOP1
L742791: ADRB3
MOCLOBEMIDE: MAOA, MAOB, CYP2C19, AR
GS9667: ADORA1, ADORA2B, ADORA3, ADORA2A
GS-9667: ADORA1
CLOCORTOLONE PIVALATE: NR3C1, NFE2L2, AR
ENPIROLINE: PAX8, ATM, SMAD3, ATXN2, GMNN
NARASIN: AR
DIDEOXYADENOSINE: ALPP, CGB5, DCK, ADK, ADA, TARDBP
AMPEROZIDE HYDROCHLORIDE: KCNH2, IDH1, AR
RASAGILINE: SLC22A1, MAOB, COMT, ABCC2, ABCB1, DRD2
NPC-349: BDKRB2
FLUMBATINIB: ABL1, PDGFRB, KIT
MRS1084: ADORA2A
RIMITEROL: ADRB3, ADRB2
DAPIPRAZOLE HYDROCHLORIDE: ADRA1A
RNA POLYMERASE INHIBITOR: BDNF
CGI560: BTK
CITRONELLYL ACETATE: ALOX15
SPLITOMICIN: SIRT1, HSD17B10, CYP2C9, CYP2C19, CYP1A2
  A benzochromenone that is 2,3-dihydro-1H-benzo[f]chromene substituted by an oxo group at position 3. It has been found to exhibit potential inhibitory activity against Sir2 proteins. (Chemical Entities of Biological Interest Ontology, CHEBI_75272)
AGERAFENIB: EML4, RAF1, RET, BRAF, EGFR
NTQ1062: AKT2, AKT3, AKT1
CARBARIL: AHR, GAA, HSD17B10, VDR, NFE2L2, AR
S-NITROSOGLUTATHIONE: BAZ2B, KDM4A, EHMT2
  A glutathione derivative that has formula C10H16N4O7S. (Chemical Entities of Biological Interest Ontology, CHEBI_50091)
MTI-31: EML4, ALK
HYMECROMONE: HSPB1, PPARD, HSD17B10, CYP1A2, AR
HALOPROGIN: KAT2A, GMNN, VDR, AR
DEVAZEPIDE: CCKBR, AR
  An indolecarboxamide obtained by formal condensation of the carboxy group of indole-2-carboxylic acid with the exocyclic amino group of (3S)-3-amino-1-methyl-5-phenyl-1,3-dihydro-1,4-benzodiazepin-2-one. A cholecystokinin antagonist used for treatment of gastrointestinal disorders. (Chemical Entities of Biological Interest Ontology, CHEBI_4460)
DEL-22379: MAP2K1, NRAS, BRAF
EVANS BLUE: ALB

Collection: DGIdb Drug Targets 2026
